NFIA-related disorder
Xenopus laevis, Alliance of Genome Resources disease annotations

A syndrome that has material basis in heterozygous mutation in the NFIA gene on chromosome 1p31 and that is characterized by macrocephaly, seizures, developmental delay, dysmorphic features, ventriculomegaly, and hypotonia.

Identifier: DOID:0060409
Synonyms: brain malformations with or without urinary tract defects; BRMUTD; NFIA-RELATED CONDITION
Parent terms: is a autosomal dominant disease; is a chromosomal deletion syndrome; is a Nervous System Malformations; is a Urinary Tract Abnormalities
Evidence codes: IEA electronic annotation

Associated genes (2):
- nfia.S (nuclear factor I/A S homeolog): implicated via orthology, IEA based on NFIA (Hsa)
- nfia.L (nuclear factor I/A L homeolog): implicated via orthology, IEA based on NFIA (Hsa)
